Organism: Homo sapiens
Source: Enrichr library Rummagene signatures
Set type: gene sets mined from supplementary tables of open-access papers
Resource: https://rummagene.com/

Labelled up (261):
DCLK2, CCDC150, PUS7, PRICKLE2, FN1, PUM3, CTSC, CXCL3, OR5I1, FAM86B2, HSD3B1, WFDC10B, DAB2, FAM3B, DCBLD1, LRRC75B, NMNAT3, OXA1L, PNO1, DDX10, ZNF703, CADM1, APEX1, EIF2B3, EEF2KMT,
MRPL15, IGFL4, TLE4, CXCL1, DPH5, STEAP1B, CHRM3, GAS7, MIPEP, RPUSD4, KIT, RNF24, SNCAIP, NFIX, USP36, NDP, TBX3, NADK2, KLK6, MYCN, UGGT2, PRDM1, HADH, ODAM, DDX21,
IGFL2, AIMP2, CACHD1, RNF40, GJB6, TNC, ARHGEF3, POLR1C, GART, OSBPL10, RBBP8, QTRT1, PRPF19, SLIT1, QTRT2, MTR, MRPS27, ZPR1, FAM86B1, BICC1, NOPCHAP1, CEACAM21, FMNL3, CLOCK, ZNF704,
PLA2G7, RRP15, NPM1, ABCE1, ZNF239, UTP15, STEAP1, CAD, EEF1D, HMGA2, ZHX3, ENTREP2, GRB14, KICS2, FDX2, NOC3L, STAMBPL1, EVA1C, RTKN, PHB1, PCCA, RFX5, RHBDF2, TRAP1, METTL8,
SLC18B1, IL17RD, MRPS30, E2F5, FJX1, UQCC5, DCST1, STK17B, DIPK2A, DOCK4, B4GALNT1, AKNAD1, CISD1, COX20, WFDC10A, ANKRD28, LYRM7, OLFML3, OXGR1, CARMIL2, CLNS1A, ZNF280C, TFR2, STOX1, WFS1,
ZGRF1, PPAT, MRPS25, NPM3, GTF3A, PRKD3, SAMD3, DIMT1, DLC1, KLF12, DUSP2, RASSF10, C1QBP, TSEN2, TOP1MT, MAD1L1, SPRY1, GPX1, WDR12, WDR43, TMEM200A, LYRM1, EIF5A2, FRMD5, SERTAD4,
CLCN5, TCF4, HEATR1, FAM171B, KAT2A, NDUFAF2, PON2, GTF2IRD1, TOMM20, HSD3B2, DDHD1, PTGS2, USP45, KCNE3, KDSR, MCCC2, DYNC1I1, RNF125, CCL20, B4GALT6, WDR3, SLC43A1, PIGW, AHCY, BEAN1,
DMAC1, DMD, THNSL1, CADPS, IMPDH2, NOAZFP, SLC2A8, RRP12, CRAT, NAF1, TIMM9, SLAMF6, WDR4, ELP2, PF4, FARSB, CHI3L1, TMEM64, UST, TIMM13, UTP18, EVA1A, TIPIN, IGFL3, ALOXE3,
TRMT13, MRPL46, PDPN, ATP6V1C2, NARS2, ENPEP, WDR75, MTAP, KCNQ5, SRM, NOL8, LTV1, EN2, SETMAR, HSF2, DHX37, PPFIBP1, RRS1, CST7, STT3B, RGCC, CLTA, TRMT1, IMP4, PLK2,
SLC6A20, SMYD2, RGL1, NASP, ASTN2, CXCL5, PCP4, ETV5, ACSM3, PF4V1, DMRT1, PRMT3, LRRN1, HS3ST3B1, GTPBP4, NOB1, GPR137C, ANAPC1, SEMA3C, TMX4, METTL1, ZNF593, KCNV1, METAP1D, NRXN3,
CXCL6, HHIP, ELAVL2, ALKBH8, CXCL2, KIRREL1, NEK6, TRMT6, RHBDL1, FBXO4, DCAF13

Gene list: PMC4388387-pone.0122333.s005.xlsx-270 WTG up-Herbst Et Al 2014 1
Study: PMC4388387
